GO term: pyruvate kinase activity
Species: Candida tropicalis MYA-3404
Database: Gene Ontology annotations
Description: Catalysis of the reaction: ADP + H+ + phosphoenolpyruvate = ATP + pyruvate.
Identifier: GO:0004743
Parent terms: is a phosphotransferase activity, alcohol group as acceptor
Aspect: molecular function
Evidence codes: IEA electronic annotation

Genes annotated directly (1):
- CDC19 (pyruvate kinase): enables, IEA
